Gene set: TG(16:1(9Z)/22:4(7Z,10Z,13Z,16Z)/18:4(6Z,9Z,12Z,15Z))
Species: Homo sapiens
Database: Harmonizome dataset HMDB Metabolites of Enzymes
Link: http://www.hmdb.ca/metabolites/HMDB48891
Set type: metabolite
Association: protein-metabolite associations by manual literature curation
Measurement: association by literature curation

Genes (34):
APOA1, APOA4, APOA5, APOB, APOC3, APOE, CD36, CEL, CES1, CETP, CPT1A, CPT1B, CPT2, DGAT1, DGAT2, LIPA, LIPC, LIPE, LIPF, LIPG, LPL, MGLL, MOGAT1, MOGAT2, MOGAT3,
MTTP, P4HB, PLB1, PNLIP, PNLIPRP1, PNLIPRP2, PNPLA3, PNPLA4, SLC27A1
